GO term: kinetochore
Species: Aspergillus nidulans FGSC A4
Database: Gene Ontology annotations
Description: A multisubunit complex that is located at the centromeric region of DNA and provides an attachment point for the spindle microtubules.
Identifier: GO:0000776
Synonyms: condensed chromosome kinetochore; condensed nuclear chromosome kinetochore
Parent terms: is a intracellular membraneless organelle; is a supramolecular complex; part of condensed chromosome, centromeric region
Child terms with annotated genes: inner kinetochore (5); outer kinetochore (19); monopolin complex (1); RZZ complex (1)
Aspect: cellular component
Evidence codes: IBA biological aspect of ancestor; IDA direct assay; IEA electronic annotation

Genes annotated directly (7):
- ANIA_00696 (coiled-coil domain-containing protein MAD1): is active in, IBA | located in, IDA PMID:21642954
- ANIA_02511 (spindle checkpoint protein MAD2): is active in, IBA; IEA | located in, IDA PMID:21642954
- ANIA_02886 (protein katA): is active in, IBA | located in, IDA PMID:21392133; IEA
- ANIA_03451 (condensin subunit YCS4): is active in, IEA
- ANIA_05815 (aurora family serine/threonine-protein kinase): is active in, IBA; IEA | located in, IEA
- cdcA (phosphoprotein phosphatase CDC14): is active in, IEA
- klpA: is active in, IEA

Genes annotated directly: is active in, IBA (6):
ANIA_02439 plkA ANIA_00715 nudE hhtA ANIA_06554

Genes annotated directly: located in, IEA (24):
ANIA_00143 ANIA_00276 ANIA_00960 ANIA_01026 ANIA_01398 ANIA_01977 ANIA_02686 ANIA_02768 ANIA_03710 ANIA_04612 ANIA_04835 ANIA_04961 ANIA_04996 ANIA_06600 ANIA_08263 ANIA_09467 ANIA_11344 bimG ndc80 nuf2 skpA spc24 spc25 spt4

Genes annotated directly: is active in, IBA | located in, IEA (6):
alpA ANIA_02927 ANIA_03946 ANIA_04804 ANIA_05115 ANIA_10643

Further genes annotated to more specific terms (5):
- ANIA_09435 (uncharacterized protein)
- ANIA_07048 (putative chromosome segregation protein (Pcs1))
- ANIA_01011 (kinetochore subunit FTA4 family protein)
- ANIA_08719 (DASH complex subunit HSK3 family protein)
- ANIA_03187 (Mis12-Mtw1 family protein)
